# Antisocial personality disorder

Organism: Homo sapiens
Source: Enrichr library Rare Diseases GeneRIF Gene Lists
Set type: genes associated with a disease
Resource: https://www.ncbi.nlm.nih.gov/gene/about-generif

Genes (59):
BDNF, CHRNA3, CHRM2, ESR1, HTR3B, SYT1, GABRA4, ANK3, TPH1, AVPR1A, TFAP2B, OXT, SLC1A2, DRD5, COMT, FAAH, HTR2B, UBE3A, AR, ROBO2, LMX1B, PRLR, CCKAR, SNAP25, HTR2A,
TMPRSS9, DRD2, ABCB1, GABBR1, COL25A1, ANKK1, CNR1, NTRK2, SLC6A3, ADH1B, PRKCG, NR4A2, MAOA, CHRNA5, HTR2C, OPRM1, DRD3, DBH, GABRA2, MAOB, SLC6A1, CHRNA2, CHRNB3, SIRT1, SLC6A4,
HTR3A, OXTR, CHRNA6, CHRNB4, CDH13, GRIN2B, ALDH2, HTR1B, DRD4
